PTBP1 (polypyrimidine tract binding protein 1) (part 1 of 5)
Homo sapiens, GTRD 20.06

Method: at least one ChIP-seq meta-cluster of the factor in the promoter, -1000 to +100 bp from the transcription start site

Bound genes (13593):
MARCKSL1, RAB4A, TMED10, ZAP70, ENSG00000267519, ERBB4, ADCYAP1, PTPN23, JUND, BRD9, NR2C2AP, MAP3K7, PDE3B, MIR4434, GAPDH, NBN, MIR130AHG, ENSG00000260475, LAG3, THAP10, ENSG00000250622, GNG4, ARAP3, ZNF627, GSEC,
MOB2, ZIC4, BTG2, TAS1R3, TMEM235, RELN, SDHAF4, ENSG00000226767, DCTPP1, CALM2, TMEM105, POLR1E, KRT19, MRPL18, ATG5, FBXO31, ARTN, LINC03034, P4HA3-AS1, ANKRD39, NEU4, CYP51A1-AS1, OSBPL11, SH3KBP1, SLC9D1,
AFF3, AC004597.1, ENSG00000262587, HSD11B1-AS1, DUSP6, LGALS3, BFSP1, AL590787.1, PSMB8-AS1, ENSG00000178636, GPHRB, RNU5E-6P, EGR3, ENSG00000205794, FDFT1, ZNF358, PHKA2, C3orf18, CCDC87, AP003396.3, BMP6, RBM42, ORAI3, RNF6, MCAM,
EIF6, NUP153, LOC124907890, CLCF1, ARK2N, CAND2, UAP1, HIGD2B, MVK, CEP170, ERO1A, FBXO4, MC1R, TIGAR, AC147067.2, DNAAF8, CD300LB, CEP83-DT, AP000553.2, ENSG00000230695, ATXN7L3-AS1, UBE2V2, CHML, ELP4, MAPK8,
RPL37A, ARID1B, RFX1, QTRT2, RNU6-826P, ALDH7A1, ENSG00000280129, ENSG00000269476, RAB3IL1, LINS1, ENSG00000230021, GPC2, ENSG00000105793, HTR7, YPEL3-DT, ZNF136, TTC3, MAD1L1, LRPPRC, NUDT16L1, TAF8, AMZ1, FAM13A, PDCD10, RNA5SP40,
CRYBG1, MTMR10, TMPRSS4, FER, PPM1K, UBE2V1P4, ATP5MF, ZNF56P, ACOT8, TESK2, TRAPPC14, ISOC1, PPP1R9A, RN7SL688P, HCFC2, ZMYND8, PPA2, TSNAX-DISC1, AC005329.2, BAIAP3, FHIP1A-DT, LMCD1, GP9, TAF5L, LINC02980,
NPBWR2, MIR378A, FBXL4, ENSG00000229497, CLHC1, CD274, RAB40B, SNORC, KIAA1217, ANKRD27, ENSG00000260498, PEX14, CYP2E1, PGS1, AL353708.3, ICMT-DT, AC009133.4, NCOA6, ENSG00000282870, ESD, DIP2A, FBXO3, OCEL1, ENSG00000231703, ENSG00000276116,
MARVELD3, AC145285.3, ENSG00000203321, BTG2-DT, TIPRL, KLHL7, FXYD1, SNRPN, TLCD4, RREB1, NUP43, GRK4, CDK1, PLEKHD1, TRIM69, ENSG00000262099, CASKIN2, TNFRSF10B-AS1, MIR25, CYB5B, CPQ, SF3B6, QTGAL, MAGI1, REX1BD,
LOC105372710, AL645608.1, RNF19A, TMEM183A, ENSG00000282907, THAP3, ENSG00000223508, SLC26A1, SPG11, EML3, UGCG, H2AC15, SNX19, CFAP298-TCP10L, SERPINA1, SCAMP5, AC010907.2, ROGDI, ENSG00000228175, H3C1, LRBA, SLC25A27, INTS7, AP3M2, CDC7,
RPA2, CNN1, AL358613.2, NOL12, VARS1, GPR176-DT, TRDD3, FLOT2, SEMA6C, ENSG00000240338, HMGCL, ENSG00000255507, ALPI, AFMID, PUS10, H3P20, GEMIN5, VTRNA1-2, LTO1, ENSG00000271538, AL158152.2, SHC1, OTOA, TBC1D19, C4orf46,
PSMA7, NSD3, PIEZO2, LRCH4, ENSG00000258457, BATF2, CASS4, CIC, CC2D1A, ANKRD11, SCUBE1, BEAN1, AC090607.5, RPL41, VWCE, ENSG00000274259, CDAN1, GMIP, ZNF579, DEPP1, ENSG00000261423, UGDH-AS1, SIRT3, BTF3, SMIM10,
LAT2, RHOC, ENSG00000230258, ESCO2, ENSG00000237637, SHPK, C10orf143, GNB1L, FGFR4, MIR6815, RFX5, AL445645.1, DHRS4-AS1, KIAA0930, NTHL1, ENSG00000277830, MIR6076, ENSG00000237329, UBXN7, SLC22A23, APH1B, PITX2, AC004877.1, CCNG1, HIF1A,
PKNOX1, GNAO1-DT, INIP, CARS2, ECE1, ATP5MC2, CASP6, ZNF10, LYPD1, AP3B2, SKIL, PROSER3, SEC14L2, SH3GLB2, AGK, RBM22, RRP15, PLAGL2, NOP9, GPR157, C2orf92, RPL18, CCNYL2, ELP6, DOCK7-DT,
LINC03146, RAG1, SND1, TMEM62, AC099508.1, ENSG00000233255, MB21D2, ENSG00000227110, RNU11, AL021578.1, APBB2, TINAGL1, DFFB, FMNL3, DZANK1, PRRC2B, PDK3, SMIM20, HDDC3, STK25, BIVM, CITED2, WDR76, BLTP2, ZNF674-AS1,
ILKAP, VTA1, ZFP36L1, RPS23, AC051649.1, SCAI, ENSG00000216657, PDZD2, ENSG00000279446, RN7SKP91, ENSG00000169075, ATP2B4, STEAP3, BSCL2, NBPF12, LAMTOR5, NR6A1, SIPA1L3, ENSG00000229511, LMBRD1, ENSG00000267280, ENSG00000276302, UCP2, ZRANB3, CAMK2G,
FERMT3, ENSG00000259338, RPL23AP79, SCAP, WDR6, ENSG00000231188, H1-0, AP003501.1, GNB1, MRPL46, ENSG00000259700, PAQR9-AS1, MOK, LMNA, AC004233.3, FRMD8, MAGI3, LOC124903031, TRAM1, GLUD1P3, NARF-AS2, ELL, GTF2E1, PDCD6IPP2, LAPTM5,
LMBR1, ZDHHC2, AL139349.1, AC005041.3, ENSG00000272931, FPGT, MAFB, PYGO1, HIBCH, DNAJB12, MTHFD1L, S100A2, ENSG00000227742, MLH1, SCOC, ENSG00000273724, HAX1, ENSG00000255966, CDO1, BDKRB2, NUDT14, LRRN4, GDAP2, LSM14B, MPDU1-AS1,
KDM1A, ENSG00000282988, TRMT112, AASDH, SECISBP2, MRPL42, LAMA5, C3orf52, TNFSF14, ENSG00000272679, ENSG00000172974, PRICKLE4, CENPW, AL021707.7, MTREX, ENSG00000260420, RAB3IP-DT, PCBP4, SP100, SLC25A13, FOXH1, REV1, LZIC, SOS1, LZTR1,
ZNF563, ZBTB9, KAT8, SFI1, CYB5A, AC130456.1, FLJ33534, CLIP1, DIP2C, YJU2B, SERF2, ASB1, AL023881.1, ENSG00000244879, RNU6-7, FBXL18, IGLVIV-65, RERE, LINC02868, ENSG00000279063, AC018730.1, SLC4A11, ENSG00000171570, PSMD4, PARP8,
NEURL2, ZC3H15, HYAL3, CFAP119, ENSG00000228265, ENSG00000277072, RBBP8, MAFTRR, FBXW4P1, CCNJ, TRGV7, KCNH1, PHF20, RNASE4, JPT1, HARS2, CDK5RAP2, SNHG12, TPTEP1, LIN9, FOSL2, CYP4F11, AC005342.1, USP7, TTC21A,
COPS5, MIR3190, RN7SKP114, MYEF2, EARS2, SETD6, PYGB, SLC25A33, ISY1-RAB43, MPP2, HERC4, ETHE1, AC117394.2, USP40, CUL1, ZSCAN21, ENSG00000213297, ATP10D, C8orf58, TRAP1, ENSG00000263020, CLEC16A, C7orf25, GCAT, DBF4B,
LOC124901524, HEBP1, CNIH3, ENSG00000256407, BPIFB4, LOC101928093, AL354836.1, GREB1L, AP001453.1, POLR2I, PRDM6, AATBC, ENSG00000242337, ENSG00000280160, GCKR, GART, EBAG9, ENSG00000258311, TTYH2, LARS2, ERC2, ENSG00000218018, AC104187.1, TSPOAP1-AS1, CGNL1,
URB2, MIR3681HG, CNNM3, CHIT1, PRKCD, MIGA2, OGDHL, HIBADH, TRAPPC13, MMS19, LOC100422399, AC068675.1, NGFR-AS1, RPS19, AL096828.1, TEX9, ENSG00000255992, H4C4, EIF4B, MEST, SLFNL1, USP53, SNORD58B, SCAMP1, KRI1,
TBX1, ENSG00000280163, CCND1, ENSG00000239569, CTC1, ABTB3, PELI2, ENSG00000270344, MRPL20-AS1, AC005379.1, TRMT2A, ACP6, WDR26, F2RL3, SHBG, PDE4A, DNAJB5, ADAP1, ALKBH6, KRABD3, HMOX1, SLC35F2, TRIM15, AC022509.3, ENSG00000256594,
EEF1AKMT1, TGDS, AC079790.1, TUBD1, RPS9, AL121829.2, GPR37L1, DPEP3, TTC7A, LINC01730, CFDP1, ENSG00000256128, RNPEP, SPTSSB, CLASRP, VDAC1P13, LLPH, ENSG00000256007, AC136475.7, KCNG3, MIR5708, CIZ1, TTC28-AS1, MECR, MAGOH-DT,
GATA4, COPS8-DT, RNA5SP243, AL117332.1, ENSG00000263585, ENSG00000237428, ARPIN, SPACA9, LOC105370947, MTURN, TLCD3B, AGO3, RAP2A, NDUFA3, TBC1D10C, PET100, TATDN2, THAP7, RPL15, TAFA2, POGLUT3, NIBAN3, DDB2, ENSG00000258474, AC021188.1,
CAPN12, AC125494.1, AP001363.2, CSRNP1, STK4-DT, ENSG00000267422, EIF4E, CDCA2, ALKAL1, SAMD14, UBLCP1, IL4I1, TEF, CALR, ZNF426-DT, FLT3LG, ENSG00000273908, ZNF670-ZNF695, FLNC, MRPL40, YWHAZ, ZFHX3-AS1, MRPL43, MDH1B, KRT18P39,
PCTP, SPCS3-AS1, DUSP14, CYREN, LRPAP1, HMGN4, PBXIP1, AKT1, GPATCH2L, PSEN2, SLC38A12, GAN, ENSG00000229582, RNA5SP242, GINS1, TRIM6-TRIM34, EXD1, ATP5MC1, MIDEAS, ENSG00000230154, AC004895.1, FN1, TSPAN31, AL357033.1, ENSG00000259467,
SNAPC3, SERPINB9, COPA, RNF213, TAL1, TDRKH-AS1, PPP5C, CHRNA2, ELF2, GTF2A2, PIN1, UNC119, IRAG1, RNF39, PSMB5, LOC101927793, PPME1, AC104564.3, STC2, PGGT1B, TRAPPC11, POLR2H, AC084018.2, GPALPP1, LENG8-AS1,
NDUFB1, PSIP1, LINC01565, LRRC45, HYCC1, ENSG00000223478, CDK9, MT-TF, NRL, MIR762, ZDHHC5, AL158151.3, GRM8, JADE2, CAMK4, MMEL1-AS1, KMT5B, ENSG00000283635, ENSG00000255339, AP2S1, TMBIM4, SLC39A10, TGFBR3L, ITIH4, ZC3H7A,
CAPZA2, AL645608.7, ENSG00000231909, SLC25A23, PES1, ENSG00000257360, PANK3, MAT2A, IPPK, ARF1, CCDC63, LAIR1, ENSG00000243193, FBXL9P, CSNK1E, OXA1L, SOCS2, DHX35, RN7SL521P, CHN1, INVS, RBP7, KDM2A, KLF7, EIF4G2,
ZSCAN12, INSR, ENSG00000277108, ENSG00000254854, MPPE1P2, CFB, ENSG00000230690, KMT5C, ARHGEF3, MGAT4A, DPP7, SINHCAF, ANKIB1, ENSG00000186854, DPEP1, NSMAF, EXOC1, CRELD1, CALM3, NARF, ORC5, SETDB1, ART4, CDH16, AC008569.1,
NUDT19P5, HFE, TOP3A, KLF1, SEC1P, ZNF622, CDC42EP1, ZDHHC6, BX539320.1, TMEM179B, AGRN, DYNLT3, ENSG00000224452, CEP112, MIR4525, RPP14, SEC14L1, BUB3, PHF8, TUBA1B, WNK2, SYMPK, TUBGCP2, AP001178.1, MT2A,
SLC25A25, ENSG00000235424, CSPP1, DENND2C, FOXK2, TRAPPC10, PCOTH, SH3BGR, ENSG00000242097, TBC1D5, SLC7A7, ENSG00000279339, ADSL, MATN3, RPL23A, ENSG00000197182, TF, AC005828.4, DMGDH, ENSG00000260892, PSMA5, GALNT4, AC011479.2, MFAP3, SMTN,
PKHD1L1, AKT2, PRCD, CLIP4, GDI2, IL1RAP, NKX2-8, MAPK6-DT, SLC8A2, REXO4, NDRG3, BYSL, VPS13C, DENND2B, LOC389199, UCHL5, ENSG00000224465, CLCC1, PWWP2B, RN7SL525P, NAGK, RHPN1-AS1, NBEAL1, LY6G5C, MAST4,
LEFTY1, PRM2, COQ10B, BSN-DT, IKZF3, TNPO3, CNOT6L, CDK2, TSTD3, TOB1, PRKCA, RUSF1, PHF1, CROCC2, ZCCHC8, EFHD1, PRSS36, TTC14-DT, CFAP96, COX17, CALM1, MEG3, GKAP1, HMMR, KLF3,
DEDD2, AGPAT3, MTA3, MMD, ENSG00000258633, MEAF6, KLHDC9, EBLN3P, HEXD, COPS7B, MIR146B, ENSG00000182621, FGF22, CRYZ, NAALAD2, TCAP, TCTA, MIR223HG, PSMB9, UBE4A, ENSG00000276089, ENSG00000264545, LGALS3BP, AL049612.1, CCR10,
TMEM67, TIMM17A, TMEM209, N4BP2L1, AGO2, CAP1, POLR2LP1, ABCD1, TGFB1, ENSG00000259054, UBE3C, AK8, RNU6-225P, AL132712.1, LOC105372705, GLUD1, EHBP1, REPIN1-AS1, SNORA26, AARS2, ASS1, TYW5, SSR4P1, NLRP14, WDR81,
F11R, PRMT7, CYCS, TRBV20-1, ELL3, PTCD2, APBA1, MARS1, TMEM165, ASH2L, TRIB3, AC018755.1, SNORD35A, PSTK, MT-ND1, ENSG00000253234, LMBR1L, ENSG00000222460, MRPL1, ENSG00000260493, ITGB3BP, CD207, ZNF267, SLC38A4-AS1, SOX8,
DENND1B, PTHLH, AL691459.1, RAB7A, CLSPN, ORC6, INO80D, ZNF395, USP32, RPS12, PPP4R3B, MRPL49, ABCC4, DERL3, MAP3K15, PDCL, RNF123, NSUN2, COX14, ATP5ME, USP22, ENSG00000265136, SNX1, ATG3, FTCD,
NDUFV2-AS1, MIR6068, MFGE8, MTPN, KIAA1586, ENSG00000279306, STXBP5, WTAP, ENSG00000255508, CEP20, APOM, ITM2B, HIF1A-AS3, RPL34-DT, ENSG00000245768, MPST, NRBP1, ECE2, EMC1, TUT1, ATP5MG, LOC101927993, ENSG00000253552, ENSG00000213601, TTPA,
INTS6, MICA, TRAPPC3, SSH3, IDE, ERVK3-1, MOGAT3, ERCC8, EXOSC8, TAPT1, CEP83, TRPM4, SPO11, ENSG00000236278, ZNF668, ETFA, GNA12, TWF1, SMIM29-AS1, CAMK2B, ENSG00000144785, ALG14, PSMD1, WNK4, CACTIN,
ESR2, RBM12B-DT, Z95114.4, ENSG00000205360, MIR125A, FGF18, BTNL9, PGAM1, CCR6, OTULINL, RPS5, CERCAM, PIPOX, SORBS1, COX7C, ENSG00000280530, ENSG00000238279, AC027644.3, INPP5A, AHRR, KLHL17, APEX1, JAK1, RAD51D, RELCH,
BCLAF1, KIF17, RAB33B-AS1, DDX19A-DT, TCAIM, METTL6, SYT7, XBP1, SDC2, AC127496.6, ZNF566, CCDC66, MIR4421, ENSG00000218676, ENSG00000256206, PIWIL2, RNU6-339P, PPP6R2, RIBC1, GTF2A1-AS1, SHKBP1, KIF5A, NFE2L1, DDX43, PIK3R1,
SURF2, EOLA2-DT, EIF2S2, ANKRD33BP1, ESAM-AS1, ZKSCAN2-DT, AKT1S1, TJP3, AC013564.1, LOC124900370, CHCT1, ELFN2, LINC01260, HSPB7, LINC01567, PIAS3, ZKSCAN4, ZNF528, ING2, RBM39, SNTG2, MAPRE1, DENND5B-AS1, CENPX, TACSTD2,
RBX1, MSMP, GPRC5C, MRPL13, SEPTIN5, ENSG00000271784, ENSG00000259712, ENSG00000226864, ANXA5, BCAM, IARS1, SRRM2-AS1, SNORA65, GNAI1, MAHAC, RUNDC3A, FOXN3-AS1, ENSG00000226314, C22orf39, LBH, SIGLEC1, ENSG00000224629, MTG2, ZFPM1-AS1, ENSG00000227492,
DNAAF10, PDXDC1, AC137630.3, AC025857.2, MED23, THAP5, MT-TH, AC134349.1, RPL12P3, SMC4, ENSG00000259164, FBLN1, LINC00881, SFSWAP, ART5, SMURF1, PAGR1, ZNF774, CNTNAP4, NUMBL, PIGK, LOC105379327, PPP1R26, HMG20B, FBXO8,
PABPN1, CFAP263, RRAGC-DT, SKP2, INTS2, ATG12, LOC124906892, ENSG00000154874, CKS1B, ZSCAN31, TM7SF2, RPL27P1, CIITA, ENSG00000250299, SCN4B, MT-RNR1, TRIM50, ENSG00000261832, ENSG00000227195, CYP4F12, ZNF526, XNDC1N, EVI5, PSD3, TOMM40,
SLIT1, CHD1, MIMS2, ENSG00000186448, ENSG00000271397, AL023803.3, PHB2, TRAPPC2B, NPLOC4, CD72, YES1, C5AR2, XPO1, PPM1J, ENSG00000259923, SMIM30, DNASE1L2, STX4, ZNF316, EXOC3L4, NDST2, FPGT-TNNI3K, ATXN7L1, LMAN2, GGNBP2,
AC134043.2, ARL6IP4, TSFM, MCEE, DGUOK, MAPT, ITSN1, AC005391.1, LINC01978, SLC4A5, UBE2S, ZNF329, SNORA73A, ENSG00000225205, PIK3CB, CYBRD1, ENSG00000264187, SMCHD1, TDP1, SLC35F1, ATG101, MTSS2, GRAMD2A, PPIG, DHRS13,
NAT10, SLC9A3P2, KSR1, PSMC2, GCM2, ARF3, HDGF, SLC24A1, SLX9, EHMT1, ENSG00000257359, COG5, GORASP1, ZNF606-AS1, ENSG00000231711, STK32C, ENSG00000253258, CCDC88C, KPNA2, CFAP97, APC, SERGEF, SLC2A6, ATR, DAZAP1,
ARHGAP21, HSDL1, DESI2, ROCK2, PYCR3, DENND4C, PFN2, RC3H1-DT, ANKRD10, NASP, GDF7, PEX12, RBMS1, SEPTIN7P9, AL031651.2, ENSG00000237298, LMTK2, NOXA1, SLC2A8, MAB21L4, KBTBD11, NOVA2, DNAJA2-DT, CCDC7, ENSG00000272980,
ETFBKMT, TMEM74B, AC012313.7, TZMP1, CDC42, ACOT7, FASTK, KLHDC3, SGCA, AL645941.3, FERMT1, HSP90B1, HSD3B7, PQBP1, NFKBID, UNKL, LACC1, MPHOSPH10, ABCA4, AL020997.2, IRS1, DBIL5P, ENTPD1-AS1, GFER, ENSG00000255045,
SIRT7, LINC03011, ENSG00000245468, BTG1, IREB2, CCDC116, ENSG00000224713, LRRD1, EPHB6, GGACT, DAPK1, GALK1, COL4A1, ENSG00000256035, LRP10, AC104534.1, SLC40A1, TRIM8, AP4B1, MPG, USP35, TXNDC2, NHLRC2, CT70, RNF43,
CPEB4, ENSG00000279212, AC133919.2, SLC27A2, NDUFB9, BAD, HOXB3, EEF2KMT, SCN9A, PARL, ZNF503, GPC1-AS1, GMNN, ZNF345, AC025752.1, ENSG00000277112, CALB1, MNMIP1, RAB8A, ENSG00000273961, PLD1, PPA1, RRBP1, SPDYA, SOD1,
PIP5K1C, PXN-AS1, NUP98, C2orf72, MIR5707, TAB2, ZNF143-AS1, FAAP100, SLC25A48, SMARCAL1, GABARAPL1, DBP, ENSG00000267751, SERPINB1, HSD17B11, ZNF652, ARAP1, AKTIP, APLP2, FAM161A, AC243829.1, ENSG00000254027, GEM, ENSG00000270982, FREY1,
ENSG00000229498, CDC123, CERS1, FAF1, PPP1R2, TESK1, LINC02323, DNAH2, BOLA3-DT, AXIN1, MRPS30-DT, FBXL12, SLC44A1, TNFRSF10C, HNF1B, SNRPD2, DNASE1, TSC22D1-AS1, NAA25, ZNF844, ENSG00000248861, PIK3CA, BX323046.1, STK40, CDK5R1,
AC103564.1, SNAP47, ZNF490, ENSG00000241661, CCDC102A, EXOSC7, NOL10, RPS26, TBC1D2, ENSG00000266969, ENSG00000224579, ENSG00000235910, ENSG00000280153, SNORD104, NUBP1, KLF13, C2CD3, NDUFAF1, FSCN2, ZNF184, R3HCC1, MACROH2A1, BICRAL, CDH5, IGLV6-57,
RNF4, RNPEPL1, AAMDC, AAAS, ATP5F1A, LAMC1, ATP6V1F, UPF2, KLHL30, ERP44, SLC35A1, NSMCE1-DT, FUOM, ZNHIT3, ENSG00000198948, CBLN2, AC004771.3, MIR3193, ENSG00000271040, ZFP69, SLC25A28, ZKSCAN8, PTGES3, NAA15, AC005288.1,
IL12A, SNURF, ENSG00000279689, PBRM1, ITPRIPL2, MOCOS, DNAH7, DCPH1, BLM, SLC75A1, TLE4, MFAP4, ATAD3C, FLNA, TJAP1, CDC42BPG, KCNK1, DMPK, MAPK11, BLCAP, ZNF385C, APP-DT, BCR, PLSCR3, SPOCK2,
ENSG00000260249, THBS2, AC006238.1, SYNGR2, APOH, NFAT5, RSRC2, ENSG00000283563, GPBP1L1, ENSG00000196605, ENSG00000266891, PAXIP1, CU104787.1, LONP2, LINC02028, HDAC11, AC118553.1, RNF169, LINC01686, ZNF669, ENSG00000214546, NDUFC1, FAM47E-STBD1, AC131235.3, ACSM1,
PRDM11, ARMC7, ARHGAP5, KDM8, ENSG00000265008, PTP4A2, HELT, AAR2, EDRF1-DT, TCP11, DEGS1, PTPN5, DDX42, SLC38A10, BCAN, UFD1-AS1, RNASET2, JARID2, HOXD1, FSCN1, HSPB9, CDK8, PMEL, FLCN, MYCBP,
GNAZ, ENSG00000225506, SLC49A3, FERRY3, CHP1, ENSG00000272277, UBXN2B, KBTBD6-DT, HSD17B1, ENSG00000267740, MARCHF7, LYNX1, XPNPEP1, MKKS, TRIM52, ENSG00000234678, RNU4-2, SLC11A2, ENSG00000272525, ST20-MTHFS, EXTL1, HILPDA-AS1, AVPI1, CC2D1B, KANK1,
AC048341.2, VSTM2A, PDE6D, CCT6P1, ABHD14A, TSEN15, NEK4, MCM3AP-AS1, ENSG00000196826, ZNF236-DT, MIR27A, GDF15, COLCA1, TRMT44, E2F5, CCDC149, RAB8B, KCTD18, NUFIP2, PABPC4, MRPL47, CHCHD6, TRPC4AP, MED22, NR0B2,
CDK5, PON2, ATP6V0D1, FLOT1, DHX34, RCAN2, LOC105376654, ENSG00000214559, ENSG00000239985, PWP1, LARGE1-AS1, PRKACA, REEP1, AC064801.1, ZNF611, AC005523.1, CYTH1, ENSG00000264443, MIR6508, AL357558.1, CCDC136, SFXN2, ENSG00000225850, TTF2, PDAP1,
AL117335.1, EIPR1, SNORA21, AKAP10, DFFA, TNFRSF10B, RTN4IP1, NUDT5, ZNF528-AS1, STT3B, POLR3K, TMEM229B, ENSG00000280354, TPT1, SNORA71D, OBSL1, SLC13A3, DRAM2, STAG2, ZNF775, HDAC5, SNORA24, VWDE, ARPC4, FXR1,
HIPK1, NUS1, CYP2J2, RNFT2, ENSG00000260156, PARVA, BTN2A2, WDR13, UTRN, METTL26, OR2W1-AS1, AC010997.3, CIPC, SMARCAD1, ENSG00000224963, LINC01003, SZRD1, POLR3D, RFX3, NKIRAS2, MAN2B2, CPSF2, AVPR1B, ABHD11, MTA2,
FAT4, HTD2, ELK4, ENSG00000258256, ENSG00000248235, ENSG00000227907, TFEB, AP5Z1, AC104521.1, Y_RNA, SHH, SAMD10, ENSG00000228791, ENSG00000261072, BRAP, SOCS2-AS1, KHK, DENND4B, NFYC, ANKFY1, DNAJC14, ABHD10, SYNGR3, ANAPC16, ENSG00000237054,
C19orf25, AP002478.2, ENSG00000247570, ARHGEF7-AS2, NELFB, GLI3, SCAMP1-AS1, DYNLT2, LMF2, MAN2A2, PRDX1, FAM229B, ENSG00000282527, MAD2L2, TANGO2, CENPE, KRAS, CLN8, MTIF3, ADGRG1, HTR7P1, CASC3, FCHSD1, PMS2P3, SSH1,
TEX22, FBXL19-AS1, AC020558.1, ENSG00000120709, TMEM160, ENSG00000239265, EPHX1, AL663074.1, ENSG00000275915, TP53INP2, UBE2E3, ENSG00000223679, ENSG00000213160, ENSG00000212127, NUP85, NXPE3, POMK, CBX5, MIR6775, LOC124904039, BABAM2, USP48, RXRB, CBFB, CEP126,
USP24, EPB42, SUGCT, DPM2, ARG2, TRMT13, DSC2, ENOX2, NUDT19P4, ZSCAN25, IRF8, STMP1, PKN1, CNPY2, MCTS1, NPL, CAMSAP2, ENSG00000266904, NPRL3, FH, DNAAF1, AC016831.1, AC018761.2, RASAL2-AS1, TRIP11,
ACACA, MIR200C, HM13-IT1, MIR548AL, ENSG00000247324, CAP2, RASSF1-AS1, AC130343.2, MZT2B, ENSG00000220347, EPHA3, BUD31, STK26, MYB, CSMD2, UBE2J1, CYP20A1, ASAP1, ANXA2, MROH1, NR2C1, SLC15A1, RHBDD2, MGAT3-AS1, LOC101929566,
YTHDC2, ELF3, PRH1-PRR4, ENSG00000248015, ZBTB11-AS1, GORASP2, PGM2, ENSG00000260411, MAP3K10, SMIM19, NFATC4, SHLD3, ENSG00000241146, ACO1, YIF1B, YWHAQ, TSPAN12, HYAL2, ENSG00000267852, MAP3K3, ST3GAL6, RIC8A, SLC27A1, ZNF22-AS1, HLCS-AS1,
CFAP74, ENSG00000279152, GRIFIN, ZNF789, ABITRAM, NRSN2, ENSG00000231160, PGM3, CIDECP1, ENSG00000228702, SYVN1, RCC2, LINC00467, RAB31, LOC101927344, AC134772.1, TMEM41A, ANKRD46, PATL2, ENSG00000231840, GTF2IRD1, BCL6, ABHD13, MGME1, PDGFC,
RASGEF1B, PLK4, ENSG00000237775, MOV10L1, IQGAP3, DERA, DYNC1LI1, TM4SF19, JUP, BCCIP, COMP, LINC00240, RBM15-AS1, ENSG00000235214, TMEM167B, ADK, FOXD1, PTPN1, PEG3, PHC2, RPS27L, SNRPA, MOB4, RINL, CILK1,
AL355001.2, CDON, GATA1, MIEN1, SEPHS1, ENSG00000234476, TAF2, ABCB10, HUS1, CYP39A1, TRIP6, LPCAT1, H2AC21, AC068594.1, RPL8, AL731577.2, AC005920.1, SYS1-DBNDD2, SCARNA13, CCDC25, DPH2, MFSD2A, SORT1, CCDC6, PRKAR2A,
CAPN14, CFAP221, PSD2-AS1, VWA8, PLBD2, COP1, METTL3, UBL3, NCDN, LOC107984948, RPL13P5, NKIRAS1, ENSG00000226819, PMPCB, UBE2G2, TMTC2, AURKB, DYRK3-AS1, PCMT1, AL358115.1, SLCO2B1, FAM193A, GRM4, ITGB2, WFDC5,
AKAP8L, SYT9, TRIM41, ZMIZ1-AS1, INAFM1, ZC3H4, BET1, CCNH, ENSG00000258569, ERLIN1, MYO15A, FGFRL1, TMEM132A, TSLIG3C, ATG7, ZBTB6, ENSG00000223657, ENSG00000277142, SNORD124, CARMIL3, CRISP2, ENSG00000255872, LINC02482, NCAPD3, ZDHHC22,
ETV2, RGS19, BZW1, TNXB, NTNG1, SEMA7A, WDR18, ENSG00000223799, CPED1, ZNF252P, RUNDC1, KNOP1, POLR2C, HSPB8-AS1, RBM33-DT, SP3, LINC02593, TSEN34, TMBIM6, AC004803.1, ENSG00000260233, MCTS2, KCTD5, ABCG5, CKS2,
LIAS, ARPC1B, WDR25, COG7, REXO5, STK16, GRIN2A, SMC1B, KRT18P9, ANKRD12, NME6, PPP1R3G, FTH1, TMEM198, PER2, DRC5, RTL8C, RHBDF2, TMT1A, NUB1, ENSG00000236323, SH2D2A, AC009831.1, ERI1, RRP1,
CCDC174, ENSG00000271853, CENPK, RNU4ATAC, CSNK1A1, ENSG00000272822, COSMOC, SCAF8, NHLRC3, ENSG00000274827, LGALS12, ZNF746, YBX1, SCAF11, HBP1, FAM149B1, ENSG00000232022, ITIH3, ENSG00000186369, HSPE1, ENSG00000280302, ENSG00000231154, MX2, GBGT1, IFT25,
ENSG00000281359, MTNAP1, TMEM138, POLR1B, HLCS, PRKCG, MYBPHL, PLEKHA5, NSUN3, KRT18P18, SMARCA5, ENSG00000264538, CCDC167, LOC124902769, TSC2, TRIM36, DDIT4-AS1, SPMIP4, CRYBB1, HSPA1B, MAPKAP1, ENSG00000253669, ERF, MARCHF4, TRIM45,
ST6GALNAC4, UBE2Q2P1, USP30, ALG3, TICAM1, TMEM222, ENSG00000249189, TOLLIP, APOC2, ENSG00000225914, FAF2, PSCA, CCNB2, SUPV3L1, SP4, MRPL27, HDAC3, AMT, MRPS23, ELMOD3, CLEC4OP, LINC01132, ENSG00000267268, ERMARD, HIRIP3,
TGFB3, POLR3A, TPK1, DMD, KIF6, TMEM82, ARHGAP40, STX5, XPO6, FASTKD3, ZCCHC7, ESAM, AUP1, BAG3, PIH1D1, DGKQ, IL17RC, SAC3D1, ENSG00000260806, PITHD1, GNL2, VWC2L, CHST15, CETN3, LTA4H,
ETNK2, ENSG00000180385, METTL25B, PABIR3, TBP, AKAP1, B3GNT7, MILIP, SLC9A6, RNF41, FOXS1, ZDHHC21, NFS1, ALDH3A2, ESYT2, ZNF280D, ENSG00000272172, MYL6B-AS1, MAL2, TNFRSF14, AL691403.2, TRMT10A, KCNJ14, RBM19, ENSG00000268400,
RARG, SLC7A5-AS1, RUNX2, SECTM1, LINC01990, CHCHD7, DDX21, COA8, AC019103.1, SNX16, MIR200CHG, AP000894.4, CRNKL1, RIN2, CEP164, ZFC3H1, AC254629.1, MSANTD3, GTF3C2, RCBTB2, NQO1-DT, TOP1MT, ENSG00000275198, ALDH3B1, ENSG00000283467,
TEX53, ASAP3, SLC4A8-AS1, MAP1A, GSE1, ENSG00000253633, AC135048.3, CANT1, CAMLG, ZNF212, E2F4, TLX1NB, SACM1L, SNUPN, TCF7L2, ATF1, MAN1C1, HAGH, SMIM7, ETV5, FGD3, AL136309.4, CCN2, DESI1, PAX2,
OR51I2, KIAA0232, FAM3B, ENSG00000279035, FCHSD2, FASTKD4, LINC00659, MIR100HG, NOAZFP, ENSG00000236200, RUSC1, SETD5, MRFAP1L1, ANGPTL4, MAMSTR, LINC01503, ADPRS, ENSG00000235816, MIR548AW, SLC30A6-DT, KANSL2, WDR55, RN7SL698P, ZNF799, GMPPA,
SFT2D1, ENSG00000248491, RNU7-124P, NARS2, AC018695.6, MRPS15, FUT4, IL6ST, CDC50A, MAP2K2, CA8, ACSS2, PRKAR1A, EMC9, SNORD88B, DENND5A, LINC02521, NAA40, HACD1, NME2, MCM7, PHF12, PPP1R13B-DT, THAP2, ZNF185,
EEIG1, TDG, MLYCD, DYNLRB2, GPATCH2, SPAG8, RAB14, ZNF320, TLE2, AC073508.3, ZBTB35, AC010335.1, LINC02747, SNORD84, PER3, ICAM4, LINC01970, NAB1, BTK, ZNF202, TERF2, ITGAV, CHDH, ANKEF1, GPHA2,
NCAPG2, ARAP2-AS1, ENSG00000245910, ENSG00000224647, COPZ1, ZXDC, PMP22, BCL11A, TMA7B, CTDSP1, VAMP1, ZNF692, NAV1, CREG2, ZNF501, IGF2, ANTXRL, GET3, ENSG00000271855, KDM5C, CPNE2, SNRNP25, OGG1, TCHP, XXYLT1,
NREP, SERPINB8, INO80B, RN7SKP64, GARNL3, URB1, THAP7-AS1, UQCC5, KCNF1, MLXIPL, UPF1, MMP17, FMC1, CNTNAP1, ATAD2, SLC27A5, REEP5, IMPA2, MIR1915HG, HMGB2, SLC25A46, C19orf47, AC008738.1, LGI4, ENSG00000268518,
VIRMA-DT, WDR45, CCDC71L, FALEC, CCDC112, CNN2, ZNF396, CCDC169-SOHLH2, COQ8B, SLC4A8, AC074044.1, NMT1, PPP1R1B, RAPH1, CHPF, KIAA0319L, LNP1, CCDC47, BSN, ENSG00000257355, VAMP4, CCDC92, RRAD, MTCL1, TRIM71,
RECK, RNF20, FBXO34-AS1, ST7-OT4, ENSG00000243479, AFG3L2, TMEM198B, SOCS3, DAB1, ST6GAL2, SIX2, AC003102.1, UBE2M, CA2, USP47, ARHGEF39, FAM53B, ENSG00000279930, ENSG00000233098, ZFAND1, ENSG00000237947, ENSG00000179082, RBM14, MRPL38, PRKCZ-DT,
IL34, CORO7, HSPA1A, JAK3, TMEM187, RORA-AS1, AL022328.1, AC004839.2, SPIRE1, AC007881.3, HAUS5, REEP6, YPEL5, EPHA5-AS1, DNA2, MMUT, MTX2, PIGO, SLC6A9, INKA2-AS1, NABP1, LINC00479, CYB561A3, FAM76B, ENSG00000280187,
ENSG00000184414, CPEB2, SBDS, PLA2G4E-AS1, PRPF3, CUEDC2, BTF3L4, SLC6A13, TP53, EIF5A2, WDR75, H4C3, TENT2, CNKSR1, RPL31, CNOT9, COX5A, CAPNS1, ANO7, ERCC1, RPS13, RPL27, ENSG00000230084, CARNMT1, NEXN,
MICU3, MYL12-AS1, KRT8P15, AL513164.1, CDKN2A, UBE2Q2P13, ABRAXAS1, PPIL2, RESP18, LINC02583, CRAT, TOE1, CLEC4GP1, AL109945.1, HACL2, AC010913.1, UNC5CL, AC126763.1, ENSG00000279608, TMSB4XP4, ENSG00000233396, LPP-AS2, CLDN15, RIPK1, TIAM1,
HPS6, ANKRD50, PLPPR3, PDCD7, SUPT4H1, EFCAB11, ENSG00000228624, MIR4672, RPGRIP1, AC004771.2, CCDC57, SQLE-DT, PRKAG1, ARMC9, CRCP, LRRC71, DDX10, ZNF19, ZNF326, FSAF1, JSRP1, ATP6V0C, PEPD, ETS1, PDIA4,
AC010761.2, TACC1, HMCN1, TNRC6A, MFSD1, LBX2-AS1, H2AZ1, RAB5C, PCGF2, RNF44, ENSG00000251131, ITPR3, GNAL, ARFIP1, ZNF217, EXOC3, CATSPERG, AP001107.3, NHSL3, ATOSA, MIR3142HG, ACOX3, TCTN2, ENSG00000198211, AC100788.1,
CAPS2, COX16, GALNT1, GALK2, EVA1B, TAX1BP1, CTAGE16P, WSB1, MPZL3, BMI1, ENSG00000169093, NUSAP1, CCL26, WDR89, EP400P1, BPHL, TNK2, MAML3, HID1, HDLBP, CD247, ENSG00000213697, C3orf22, PGP, TLE5,
MIR320A, AL008718.2, AC005224.1, CHTOP, MUC12, UQCC2, GPT2, KNSTRN, RNU2-63P, ENSG00000268790, ENSG00000181222, MAMDC4, ALDH6A1, THBS1, FNDC5, AC006157.1, NOD2, PHF5A, SLC35H1, ARHGEF2-AS2, MED28, RNF213-AS1, ENSG00000224988, ABCA7, DDX6,
TCTN3, INTS14, TSNAX-DT, PPM1N, AL139384.2, ENSG00000227671, LOX, NFIC, REEP2, DNAJB6, ENSG00000263126, TBC1D14, CCDC71, GSR, SMPD4P1, AC134312.6, ATP8B3, ZNF615, SELENOH, CLINT1, RNASEK-C17orf49, MIR3180-4, ZNF271P, C17orf114, SHLD1,
KIF2C, MYORG, IPO8, CCZ1P1, NUP107, GFAP, DBI, ENSG00000243675, STX16, STXBP1, AL031123.2, TRIM24, TTC9C, NAPB, ANKRD13B, POT1, TSPAN1, CDC37, GSAP, CNIH2, F10, HSF2, ENSG00000214189, ENSG00000229273, ZNF133,
MIR10B, ELMO1, ENSG00000275945, ENSG00000216687, SOBP, CBX8, TFIP11, ENSG00000259053, ENSG00000259130, RPS24, COMMD1, GDPD1, MAP3K5, MAPK8IP2, ENDOU, RAB35, MXD1, PAM16, FAM227B, DIDO1, FBXO42, TPSP1, ERMAP, TWNK, ENTPD3-AS1,
SUMF2, LINC01460, DNAJA2, RPL35A, NDUFA12, MIR6500, KANSL1, SAMD3, ZNF236, ENSG00000279641, AL138831.2, ENSG00000270330, STIM2-AS1, RNF224, RAB27A, SEC16A, DHX30, YWHAB, AC092119.3, PRKCB, KCND1, APOBEC2, PSMA3-AS1, MDK, WDR1,
CHMP3, TMEM116, KLHL31, ACVRL1, UBTF, AL161729.1, AC243830.3, MNT, DSP, MPC2, BORCS7, SEL1L2, MED29, AC112220.2, IL5, GAMT, SELENBP1, ZEB1-AS1, LRRC8C, RHOG, MED30, PRIMPOL, LOC124904890, ILF2, SRPK1,
SLC52A3, ATP13A2, MXD3, ENSG00000233720, CGGBP1, MIR3180-5, ENSG00000260908, SRSF11, SMURF2, DEPDC1B, ENSG00000259799, SRSF1, SCRT2, ERBB3, ACVR1, AC124283.3, SEMA3B, ENSG00000204055, SCARB1, ADAM30, RETREG1, TNRC6C-AS1, PTCH1, MIR6812, TSPYL2,
SPC24, SNHG20, LINC01569, STING1, FBXO24, FBXO9, ARFGEF2, KDELR1, ERC1, AL592166.1, MORC3, TMEM106A, RP9P, DDIAS, GDF6, ENSG00000255145, CNOT8, NTSR1, VSIR, SLC10A7, ANKRD63, RNU12, AC090360.1, KHDRBS2, MVD,
NUP50, FBXO17, ARHGEF19, SH3GLB1, TRIQK, MRNIP-DT, PPHLN1, PRPF40B, RPS18, ARHGEF40, ENSG00000235032, PCYT2, MIR4309, ENSG00000251461, CENPH, SLC35E4, NETO1, PRDM4, ZBED6, KLKB1, AIMP1, VEGFA, THUMPD1, FNDC11, ENSG00000272933
